# MP:0004163 abnormal adenohypophysis morphology

Organism: Mus musculus
Source: Enrichr library MGI Mammalian Phenotype 2017
Set type: genes associated with a phenotype

Genes (14):
Atcay, Atg5, CSHL1, Drd2, Duox2, Hesx1, Kl, Npc1, Pax8, Pitx2, Pou1f1, Slc6a3, Smpd3, Wnt4
